# dme-mir-310

Organism: Drosophila melanogaster
Source: miRecords validated targets

Validated targets (1):
- Khc-73 (Kinesin heavy chain 73): PMID 21145002
